# Decreased Circulating Renin Level MP:0003353

Organism: Mus musculus
Source: Enrichr library MGI Mammalian Phenotype Level 4 2024
Set type: genes associated with a phenotype
Resource: http://www.informatics.jax.org/

Genes (9):
Adcy3, Agtr1a, Cyp11b1, Npr1, REN, Slc12a1, Slc4a5, Sucnr1, Tgfb1
